# autosomal dominant nonsyndromic deafness 65

Organism: Drosophila melanogaster
Source: Alliance of Genome Resources disease annotations
Evidence codes: IEA electronic annotation

An autosomal dominant nonsyndromic deafness that has material basis in mutation in the TBC1D24 gene on chromosome 16p13.

Associated genes (1):
- sky (skywalker): implicated via orthology, IEA based on TBC1D24 (Hsa), Tbc1d24 (Mmu)

Identifier: DOID:0110586
Synonyms: AUTOSOMAL DOMINANT NONSYNDROMIC HEARING LOSS 65
Parent terms: is a autosomal dominant nonsyndromic deafness; is a Deafness
